Signature: Lung_Joseph04_32genes
Species: Homo sapiens
Database: GeneSigDB
Description: Table 1 List of 32 upregulated (mean expression value of 2.0-fold or higher) in NaB treated genes aGenBank Accession number. bAverage fold change of three experiments. cBiological process
Tissue: Lung
Study organism: Human
Platform: Custom cDNA Array
Source paper: PMID 15318170, Table11

Genes (30):
RAB11A, TIMP1, S100P, PCMT1, NME1, IFI30, ATP5MC3, PRKCB, SERPINB2, SEC61B, SPOCK1, PRDX1, FURIN, NR4A1, GDI1, CETN2, POLR2L, IGF2, GPRC5A, CD82, PSAP, ESYT2, SAT1, GSTP1, MT2A,
FABP4, COX6A1, UQCRQ, HADHB, CLU
